Organism: Mus musculus
Source: miEAA, miRWalk GO mature

microRNAs (9):
mmu-miR-181a-5p, mmu-miR-7b-5p, mmu-miR-340-5p, mmu-miR-27a-3p, mmu-miR-124-3p, mmu-miR-378a-3p, mmu-let-7b-5p, mmu-miR-122-5p, mmu-miR-362-5p

microRNA set: GO0016831 carboxy lyase activity
